Gene list: OSBPL6
Species: Homo sapiens
Database: Harmonizome dataset Pathway Commons Protein-Protein Interactions
Description: oxysterol binding protein-like 6. This gene encodes a member of the oxysterol-binding protein (OSBP) family, a group of intracellular lipid receptors. Most members contain an N-terminal pleckstrin homology domain and a highly conserved C-terminal OSBP-like sterol-binding domain. Transcript variants encoding different isoforms have been identified. [provided by RefSeq, Jul 2008] (NCBI Entrez Gene Database, 114880)
Link: http://www.ncbi.nlm.nih.gov/gene/114880
Set type: interacting protein
Association: protein-protein associations from low-throughput or high-throughput protein-protein interaction data
Measurement: association by data aggregation

Genes (64):
RGPD4, PARP4, CEP97, SARS1, TRPS1, EIF3B, POLE3, FABP3, ARHGEF12, NFAT5, EIF3F, EIF3D, SLX4IP, VAPB, PPP6R2, PITPNM1, BICD1, ANKRD52, EIF3L, ALMS1, BTN1A1, BICD2, EIF3C, LIMD1, SRPX,
OSBPL3, MCL1, POLE4, HERC2, PUM2, FLAD1, BORA, EPPK1, GOLGA1, MSH2, EIF3M, YIF1A, DCTPP1, FOXC1, PTHLH, WDCP, EML3, OSBPL9, ANAPC1, EIF3A, GAK, POLE, DOHH, FKBP4, EIF3K,
PLK1, EIF3E, ANKRD28, GTF3C3, VBP1, NRF1, AHCY, UBR4, LPL, ZNRD2, TMF1, ANKRD44, SPAG9, NFU1
